GO0019373 epoxygenase p450 pathway
Homo sapiens, miEAA, miRWalk GO mature

microRNAs (2):
hsa-let-7b-5p, hsa-miR-26b-5p
